GO term: creatinine metabolic process
Species: Rattus norvegicus
Database: Gene Ontology annotations
Description: The chemical reactions and pathways involving creatinine, 2-amino-1,5-dihydro-1-methyl-4H-imidazol-4-one, an end product of creatine metabolism and a normal constituent of urine.
Identifier: GO:0046449
Synonyms: creatinine metabolism
Parent terms: is a lactam metabolic process
Aspect: biological process
Evidence codes: IDA direct assay; IEA electronic annotation; ISO sequence orthology; ISS sequence or structural similarity

Genes annotated directly (3):
- Ifng (interferon gamma): acts upstream of or within, ISO
- Mme (membrane metallo-endopeptidase): involved in, ISS; IEA; ISO
- Slc16a12 (solute carrier family 16, member 12): involved in, IDA PMID:34075817
